Organism: Mus musculus
Source: miEAA, KEGG mature

microRNAs (358):
mmu-miR-1907, mmu-miR-3470b, mmu-miR-380-3p, mmu-miR-331-3p, mmu-miR-590-3p, mmu-miR-3965, mmu-miR-669c-3p, mmu-miR-669b-5p, mmu-miR-3093-3p, mmu-miR-615-5p, mmu-miR-491-5p, mmu-miR-125b-2-3p, mmu-miR-15b-5p, mmu-miR-142a-3p, mmu-miR-1971, mmu-miR-743b-3p, mmu-miR-291b-3p, mmu-miR-759, mmu-miR-17-5p, mmu-miR-16-5p, mmu-miR-103-3p, mmu-miR-21a-5p, mmu-miR-3471, mmu-miR-3098-3p, mmu-miR-5101,
mmu-miR-223-3p, mmu-miR-362-5p, mmu-miR-297a-5p, mmu-miR-3068-5p, mmu-miR-466b-3p, mmu-miR-539-3p, mmu-miR-30d-5p, mmu-miR-3081-3p, mmu-miR-135b-5p, mmu-miR-342-5p, mmu-miR-466g, mmu-miR-3971, mmu-miR-7578, mmu-miR-141-3p, mmu-miR-3099-3p, mmu-miR-466n-5p, mmu-miR-3064-5p, mmu-miR-495-3p, mmu-miR-409-3p, mmu-miR-195a-5p, mmu-miR-92a-3p, mmu-miR-493-3p, mmu-miR-1190, mmu-miR-669f-3p, mmu-miR-1199-5p,
mmu-miR-410-5p, mmu-miR-452-3p, mmu-miR-1195, mmu-miR-7220-5p, mmu-miR-743a-3p, mmu-miR-98-5p, mmu-miR-335-5p, mmu-miR-1258-5p, mmu-miR-669a-3-3p, mmu-miR-181a-5p, mmu-miR-297c-5p, mmu-miR-3070-2-3p, mmu-miR-3473c, mmu-miR-3110-5p, mmu-miR-5110, mmu-miR-706, mmu-miR-466h-5p, mmu-miR-1264-3p, mmu-miR-3082-5p, mmu-miR-200a-3p, mmu-miR-138-5p, mmu-miR-302a-3p, mmu-miR-2136, mmu-miR-200b-3p, mmu-miR-1981-5p,
mmu-miR-26a-5p, mmu-miR-365-3p, mmu-miR-217-5p, mmu-miR-3473d, mmu-miR-466p-3p, mmu-miR-134-5p, mmu-miR-3067-5p, mmu-miR-290a-5p, mmu-miR-546, mmu-miR-92a-2-5p, mmu-miR-125b-1-3p, mmu-miR-703, mmu-miR-7018-5p, mmu-miR-18a-5p, mmu-miR-224-5p, mmu-miR-466k, mmu-miR-466d-5p, mmu-miR-181b-5p, mmu-miR-148b-3p, mmu-miR-3095-5p, mmu-miR-143-3p, mmu-miR-764-5p, mmu-miR-681, mmu-let-7b-5p, mmu-miR-1968-5p,
mmu-miR-145a-5p, mmu-miR-5113, mmu-miR-3105-3p, mmu-miR-5125, mmu-miR-150-5p, mmu-miR-208a-3p, mmu-miR-199a-3p, mmu-miR-222-3p, mmu-miR-129-1-3p, mmu-miR-466f-5p, mmu-miR-378a-3p, mmu-miR-105, mmu-miR-547-3p, mmu-miR-669o-3p, mmu-miR-455-3p, mmu-miR-3470a, mmu-miR-29b-3p, mmu-miR-129-2-3p, mmu-miR-324-3p, mmu-miR-320-3p, mmu-miR-126a-3p, mmu-miR-486a-5p, mmu-miR-362-3p, mmu-miR-136-5p, mmu-miR-3077-3p,
mmu-miR-568, mmu-miR-497b, mmu-miR-466l-5p, mmu-miR-181d-5p, mmu-miR-298-5p, mmu-miR-101a-3p, mmu-miR-486b-5p, mmu-miR-5108, mmu-miR-2139, mmu-miR-106b-5p, mmu-miR-503-5p, mmu-miR-3473a, mmu-miR-9-5p, mmu-miR-182-5p, mmu-miR-540-3p, mmu-miR-187-3p, mmu-miR-125a-3p, mmu-miR-30c-5p, mmu-miR-673-3p, mmu-miR-196a-5p, mmu-miR-3069-3p, mmu-miR-873a-5p, mmu-miR-126a-5p, mmu-miR-29c-3p, mmu-miR-544-5p,
mmu-miR-3065-5p, mmu-miR-692, mmu-miR-665-3p, mmu-miR-1960, mmu-miR-1955-3p, mmu-miR-541-5p, mmu-miR-451a, mmu-miR-295-3p, mmu-miR-3074-1-3p, mmu-miR-3475-3p, mmu-miR-466q, mmu-miR-1194, mmu-miR-23a-5p, mmu-miR-410-3p, mmu-miR-29b-1-5p, mmu-miR-466i-3p, mmu-miR-696, mmu-miR-466n-3p, mmu-miR-3057-3p, mmu-miR-344f-5p, mmu-miR-122-5p, mmu-miR-23b-3p, mmu-miR-190a-5p, mmu-miR-497a-5p, mmu-miR-679-5p,
mmu-miR-5098, mmu-miR-466b-5p, mmu-miR-207, mmu-miR-3966, mmu-miR-466e-3p, mmu-miR-301a-3p, mmu-miR-210-3p, mmu-miR-878-5p, mmu-miR-3097-3p, mmu-miR-1897-5p, mmu-miR-542-3p, mmu-miR-132-3p, mmu-miR-27a-5p, mmu-miR-344e-3p, mmu-miR-466j, mmu-miR-467g, mmu-miR-3106-5p, mmu-miR-804, mmu-miR-466o-3p, mmu-miR-467a-5p, mmu-miR-144-3p, mmu-miR-544-3p, mmu-miR-34a-5p, mmu-miR-301b-3p, mmu-miR-466m-3p,
mmu-miR-5114, mmu-miR-340-5p, mmu-miR-181c-5p, mmu-miR-15a-5p, mmu-miR-760-5p, mmu-miR-712-5p, mmu-miR-30e-5p, mmu-miR-466f-3p, mmu-miR-302b-3p, mmu-miR-455-5p, mmu-miR-466a-3p, mmu-miR-329-3p, mmu-miR-467f, mmu-miR-335-3p, mmu-miR-590-5p, mmu-miR-466d-3p, mmu-miR-31-5p, mmu-miR-201-5p, mmu-miR-188-3p, mmu-miR-29a-3p, mmu-miR-684, mmu-miR-135a-2-3p, mmu-miR-669a-3p, mmu-miR-24-3p, mmu-miR-26b-5p,
mmu-miR-296-3p, mmu-miR-465a-5p, mmu-miR-1898, mmu-miR-3095-3p, mmu-miR-292a-5p, mmu-miR-449a-5p, mmu-miR-465c-5p, mmu-miR-140-3p, mmu-miR-30b-5p, mmu-miR-758-3p, mmu-miR-709, mmu-miR-129-5p, mmu-miR-7025-5p, mmu-miR-686, mmu-miR-499-5p, mmu-miR-23a-3p, mmu-miR-140-5p, mmu-miR-511-5p, mmu-miR-7b-5p, mmu-miR-466i-5p, mmu-miR-466l-3p, mmu-miR-466m-5p, mmu-miR-674-5p, mmu-miR-377-3p, mmu-miR-211-5p,
mmu-miR-146a-5p, mmu-miR-1843a-5p, mmu-miR-208a-5p, mmu-miR-1904, mmu-miR-196b-5p, mmu-miR-465b-5p, mmu-miR-466c-5p, mmu-miR-3100-3p, mmu-miR-294-3p, mmu-miR-1224-5p, mmu-miR-5626-3p, mmu-miR-3058-5p, mmu-miR-669m-3p, mmu-miR-10a-3p, mmu-miR-3085-3p, mmu-miR-5133, mmu-miR-504-5p, mmu-miR-1912-3p, mmu-miR-34b-5p, mmu-miR-328-3p, mmu-miR-148a-3p, mmu-miR-146b-5p, mmu-miR-687, mmu-miR-205-5p, mmu-miR-717,
mmu-miR-23b-5p, mmu-miR-7a-5p, mmu-miR-203-3p, mmu-miR-199a-5p, mmu-miR-3089-5p, mmu-miR-1941-3p, mmu-miR-466c-3p, mmu-miR-1906, mmu-miR-152-3p, mmu-miR-381-3p, mmu-miR-18b-5p, mmu-miR-142a-5p, mmu-miR-3572-3p, mmu-miR-125b-5p, mmu-miR-3113-5p, mmu-miR-342-3p, mmu-miR-683, mmu-miR-669m-5p, mmu-miR-208b-3p, mmu-miR-291a-3p, mmu-miR-1b-5p, mmu-miR-30a-5p, mmu-miR-139-5p, mmu-miR-1192, mmu-miR-19b-3p,
mmu-miR-346-5p, mmu-miR-376c-3p, mmu-miR-509-5p, mmu-miR-155-5p, mmu-miR-326-3p, mmu-miR-694, mmu-miR-672-3p, mmu-miR-27b-3p, mmu-miR-1896, mmu-miR-20a-5p, mmu-miR-3060-3p, mmu-miR-128-3p, mmu-let-7c-5p, mmu-miR-297b-3p, mmu-miR-1a-3p, mmu-miR-704, mmu-miR-343, mmu-miR-363-5p, mmu-miR-133a-3p, mmu-miR-369-3p, mmu-miR-876-5p, mmu-miR-3070-3p, mmu-miR-384-5p, mmu-miR-27a-3p, mmu-miR-466o-5p,
mmu-miR-297b-5p, mmu-miR-5127, mmu-miR-200c-3p, mmu-miR-6998-3p, mmu-miR-344f-3p, mmu-miR-130b-3p, mmu-miR-374b-5p, mmu-miR-302d-3p, mmu-miR-494-3p, mmu-miR-19a-3p, mmu-miR-291b-5p, mmu-miR-881-3p, mmu-miR-5135, mmu-miR-149-5p, mmu-miR-143-5p, mmu-miR-1954, mmu-miR-468-3p, mmu-miR-29b-2-5p, mmu-miR-322-5p, mmu-miR-107-3p, mmu-miR-344d-3p, mmu-miR-425-5p, mmu-miR-3087-3p, mmu-miR-10b-5p, mmu-miR-214-3p,
mmu-miR-216a-5p, mmu-miR-124-3p, mmu-miR-511-3p, mmu-miR-351-5p, mmu-miR-291a-5p, mmu-let-7i-5p, mmu-miR-664-3p, mmu-miR-669g

microRNA set: Human T-cell leukemia virus 1 infection
